# absent lactotrophs

Organism: Mus musculus
Source: Mouse Genome Informatics, Mammalian Phenotype annotations of single-gene genotypes

absence of the acidophilic cells of the anterior pituitary that produce prolactin

Genes whose perturbation gives this phenotype (6):
- Pou1f1 (POU domain, class 1, transcription factor 1): Pou1f1<dw>/Pou1f1<dw> PMID:7075549; Pou1f1<dw>/Pou1f1<dw> PMID:6194978
- tb (tumbler): tb/tb
- Cga (glycoprotein hormones, alpha subunit): Cga<tm1Sac>/Cga<tm1Sac> PMID:7544315
- Gh (growth hormone): Gh<Sma1>/Gh<Sma1> PMID:14726450; Gh<Sma1>/Gh<+> PMID:14726450
- Lhx3 (LIM homeobox protein 3): Lhx3<tm1Lmgd>/Lhx3<tm1Lmgd> PMID:8638120
- Cacna2d2 (calcium channel, voltage-dependent, alpha 2/delta subunit 2): Cacna2d2<du-td>/Cacna2d2<du-td> PMID:1195260

Identifier: MP:0008333
Synonyms: absent epsilon-acidophil; absent lactotrope; absent lactotropic cell; absent mammotrope; absent mammotroph; absent mammotrophic cell
Parent terms: is a decreased lactotroph cell number
